determination of adult lifespan
Drosophila melanogaster, Gene Ontology annotations

The pathways that regulate the duration of the adult phase of the life-cycle of an animal.

Identifier: GO:0008340
Parent terms: is a multicellular organismal process
Aspect: biological process
Evidence codes: IBA biological aspect of ancestor; IDA direct assay; IEA electronic annotation; IGI genetic interaction; IMP mutant phenotype; ISS sequence or structural similarity; TAS traceable author statement

Genes annotated directly (130):
- ry (rosy): involved in, IMP PMID:17435236
- ATPsynD (ATP synthase, subunit D): involved in, IMP PMID:25220459
- cnc (cap-n-collar): involved in, IMP PMID:18194654
- EcR (Ecdysone receptor): involved in, IMP PMID:12610309
- InR (Insulin-like receptor): involved in, IMP PMID:11292875; IMP PMID:19692410
- lt (light): involved in, IMP PMID:17435236
- HDAC1 (Histone deacetylase 1): involved in, IMP PMID:12459580; TAS PMID:14616064
- Gr63a (Gustatory receptor 63a): involved in, IMP PMID:20422037
- Sirt2 (Sirtuin 2): involved in, IMP PMID:17159295
- mTor (mechanistic Target of rapamycin): involved in, IMP PMID:15186745; IEA
- Tpi (Triose phosphate isomerase): involved in, IMP PMID:16980388
- Prx4 (Peroxiredoxin 4): involved in, IEA
- mir-let7 (let-7): acts upstream of positive effect, IMP PMID:27508495
- Trx2 (Thioredoxin 2): involved in, IMP PMID:17567437
- gig (gigas): involved in, IMP PMID:15186745
- Polr1A (RNA polymerase I subunit A): involved in, IMP PMID:32049000
- snz (snazarus): involved in, IMP PMID:18478054
- p38b (p38b MAP kinase): involved in, IMP PMID:22014527; IEA
- rb (ruby): involved in, IMP PMID:17435236
- aop (anterior open): involved in, IGI with pnt PMID:25232726; IGI with foxo PMID:25232726; IGI with Ras85D PMID:26119340; IGI with chico PMID:26119340; 1 more
- Sod2 (Superoxide dismutase 2 (Mn)): involved in, IMP PMID:10545213; TAS PMID:12539239; IMP PMID:18067683
- foxo (forkhead box, sub-group O): involved in, IMP PMID:15175753; IMP PMID:15192154; IGI with aop PMID:25232726; IGI with pnt PMID:25232726
- alph (alphabet): involved in, IMP PMID:19064708
- Prx3 (Peroxiredoxin 3): involved in, IGI with Prx5 PMID:20869434; IEA
- miple1 (midkine and pleiotrophin 1): involved in, IMP PMID:25380037; IBA
- Indy-2 (I'm not dead yet 2): involved in, ISS PMID:11118146
- Cdk5alpha (Cdk5 activator-like protein): involved in, IMP PMID:17368005
- sNPF (short neuropeptide F precursor): involved in, IMP PMID:18344986
- mys (myospheroid): involved in, IMP PMID:14570233
- puc (puckered): involved in, IMP PMID:14602080; IMP PMID:17681604
- SelG (Selenoprotein G): involved in, IDA PMID:11389138
- N (Notch): involved in, IMP PMID:11711879
- cher (cheerio): involved in, IMP PMID:12620118
- 14-3-3epsilon (14-3-3epsilon): involved in, IMP PMID:18665908
- Nf1 (Neurofibromin 1): involved in, IMP PMID:17369827
- Glyp (Glycogen phosphorylase): involved in, IMP PMID:29892262
- Smox (Smad on X): acts upstream of positive effect, IMP PMID:29615416
- CYLD (Cylindromatosis): involved in, IMP PMID:17765686
- per (period): involved in, IMP PMID:20157575
- Ide (Insulin degrading metalloproteinase): involved in, IMP PMID:20493190; IMP PMID:21212741
- babo (baboon): acts upstream of positive effect, IMP PMID:29615416
- mle (maleless): involved in, IMP PMID:16272407
- S6kII (Ribosomal protein S6 kinase II): involved in, IMP PMID:16763554
- Ppt1 (Palmitoyl-protein thioesterase 1): involved in, IMP PMID:16452138
- Lkb1 (Lkb1 kinase): involved in, IDA PMID:21281604
- Sirt6 (Sirtuin 6): involved in, IMP PMID:17159295; IDA PMID:35091469
- Btk (Bruton tyrosine kinase): involved in, IMP PMID:10330180
- Cln3 (Cln3): involved in, IMP PMID:21372148
- Rpn1 (Regulatory particle non-ATPase 1): acts upstream of positive effect, IMP PMID:29615416
- Sod1 (Superoxide dismutase 1): involved in, IMP PMID:11707932; IMP PMID:18508973; IMP PMID:22672579; IMP PMID:9858546
- Atpalpha (Na pump alpha subunit): involved in, IMP PMID:12598616; IMP PMID:16272407; IMP PMID:19455355
- Hsp26 (Heat shock protein 26): involved in, IMP PMID:15308776
- Ih (I[[h]] channel): involved in, IMP PMID:22314484
- mir-125 (mir-125 stem loop): acts upstream of positive effect, IMP PMID:27508495
- mth (methuselah): involved in, IMP PMID:10995474; IDA PMID:17546039; IMP PMID:23913251; IMP PMID:9794765; 1 more
- bun (bunched): involved in, IMP PMID:19328837
- Coq7 (Coenzyme Q7): involved in, IBA
- CG11700 (uncharacterized protein): involved in, IMP PMID:22135190
- fkh (fork head): involved in, IMP PMID:29045833
- alpha-Est7 (alpha-Esterase-7): involved in, IMP PMID:22198472
- Cdk5 (Cyclin-dependent kinase 5): involved in, IMP PMID:17368005
- S6k (Ribosomal protein S6 kinase): involved in, IMP PMID:15186745
- BthD (BthD selenoprotein): involved in, IDA PMID:14612395
- chico (chico): involved in, IMP PMID:11292874; IMP PMID:17681604; IMP PMID:26119340
- levy (levy): involved in, IMP PMID:17435251
- Dsor1 (Downstream of raf1): involved in, IMP PMID:26119340
- Mt2 (Methyltransferase 2): involved in, IMP PMID:15533947
- rl (rolled): involved in, IMP PMID:26119340
- Edem1 (ER degradation enhancer, mannosidase alpha-like 1): involved in, IMP PMID:19302370
- Polr1F (RNA polymerase I subunit F): involved in, IMP PMID:32049000
- Ras85D (Ras oncogene at 85D): involved in, IMP PMID:26119340
- sun (stunted): involved in, IMP PMID:15133470
- Sugb (Sugar baby): involved in, IMP PMID:12620118
- Zip42C.1 (Zinc/iron regulated transporter-related protein 42C.1): involved in, IMP PMID:22570624
- grim (grim): involved in, IMP PMID:16303568
- p38a (p38a MAP kinase): involved in, IMP PMID:22014527; IEA
- wdb (widerborst): involved in, IDA PMID:21281604
- Sirt1 (Sirtuin 1): involved in, IMP PMID:17159295
- Prx2 (Peroxiredoxin 2): involved in, IMP PMID:20976250; IEA
- Cat (Catalase): involved in, TAS PMID:10638521; TAS PMID:11348656; TAS PMID:12539239
- hebe (hebe): involved in, IMP PMID:19011900
- Atg8a (Autophagy-related 8a): involved in, IMP PMID:17435236; IGI with daw PMID:24244197
- Tsc1 (Tsc1): involved in, IMP PMID:15186745
- Gba1a (Glucocerebrosidase 1a): involved in, IGI with Gba1b PMID:27019408
- daw (dawdle): acts upstream of positive effect, IMP PMID:29615416
- Prosalpha5 (Proteasome alpha5 subunit): acts upstream of positive effect, IMP PMID:29615416
- magu (magu): involved in, IMP PMID:19011900
- Tif-IA (Tif-IA): involved in, IMP PMID:32049000
- g (garnet): involved in, IMP PMID:17435236
- mir-282 (mir-282 stem loop): involved in, IMP PMID:23852386
- Indy (I'm not dead yet): involved in, IMP PMID:11118146; IDA PMID:19470468
- Sirt4 (Sirtuin 4): involved in, IMP PMID:29378963
- Prat (Phosphoribosylamidotransferase): involved in, IMP PMID:15611171
- miple2 (midkine and pleiotrophin 2): involved in, IMP PMID:25380037; IBA
- Dronc (Death regulator Nedd2-like caspase): involved in, IMP PMID:16303568
- Egfr (Epidermal growth factor receptor): involved in, IMP PMID:21516106
- Prosalpha6 (Proteasome alpha6 subunit): acts upstream of positive effect, IMP PMID:29615416
- Pcyt1 (Phosphocholine cytidylyltransferase 1): involved in, IMP PMID:12620118
- Mrp4 (Multidrug resistance protein 4): involved in, IMP PMID:25474322
- myo (myoglianin): acts upstream of positive effect, IMP PMID:29615416
- Prx5 (Peroxiredoxin 5): involved in, IMP PMID:20869434
- Gnmt (Glycine N-methyltransferase): involved in, IMP PMID:26383889
- hep (hemipterous): involved in, IMP PMID:14602080
- mld (molting defective): involved in, IMP PMID:12610309
- MsrA (Methionine sulfoxide reductase A): involved in, IMP PMID:20655917
- GLaz (Glial Lazarillo): involved in, IMP PMID:16581512; IMP PMID:16581513
- PGRP-LE (Peptidoglycan recognition protein LE): involved in, IMP PMID:17129215
- hook (hook): involved in, IMP PMID:17435236
- Atg7 (Autophagy-related 7): involved in, IMP PMID:18056421
- mt:ATPase6 (mitochondrial ATPase subunit 6): involved in, IMP PMID:16421301
- cm (carmine): involved in, IMP PMID:17435236
- Daxx (Daxx-like protein): involved in, IMP PMID:17933869
- NLaz (Neural Lazarillo): involved in, IMP PMID:19390610
- POSH (Plenty of SH3s): involved in, IMP PMID:11868902
- Hsp22 (Heat shock protein 22): involved in, IMP PMID:14734639; IMP PMID:15331597
- car (carnation): involved in, IMP PMID:17435236
- fh (frataxin): involved in, IMP PMID:20460268
- Mnn1 (Menin 1): involved in, IMP PMID:16930585
- Hsp27 (Heat shock protein 27): involved in, IMP PMID:15308776
- sesB (stress-sensitive B): involved in, IMP PMID:16421301
- p53 (p53): involved in, IMP PMID:16303568; IMP PMID:17686972
- Hsp68 (Heat shock protein 68): involved in, IMP PMID:14602080; IMP PMID:20976250
- raptor (raptor): involved in, IMP PMID:25866192
- Ilp2 (Insulin-like peptide 2): involved in, IMP PMID:20195512; IGI with Glyp PMID:29892262
- pnt (pointed): involved in, IGI with aop PMID:25232726; IGI with foxo PMID:25232726
- dor (deep orange): involved in, IMP PMID:17435236
- rut (rutabaga): involved in, IMP PMID:17369827
- Tspo (Translocator protein): involved in, IMP PMID:24977274
- fwd (four wheel drive): involved in, IMP PMID:12620118
- VhaSFD (Vacuolar H[+]-ATPase SFD subunit): involved in, IMP PMID:12620118

Genes annotated directly: involved in, ISS; IEA (5):
- mthl11 (methuselah-like 11)
- mthl2 (methuselah-like 2)
- mthl3 (methuselah-like 3)
- mthl4 (methuselah-like 4)
- mthl6 (methuselah-like 6)

Genes annotated directly: involved in, ISS (7):
- mthl8 (methuselah-like 8)
- mthl7 (methuselah-like 7)
- mthl12 (methuselah-like 12)
- mthl1 (methuselah-like 1)
- mthl9 (methuselah-like 9)
- mthl5 (methuselah-like 5)
- mthl10 (methuselah-like 10)

Shown not to apply (2):
- Sirt1 : involved in, IMP PMID:21938067
- Indy : involved in, IMP PMID:17571923
